HTR3B (Homo sapiens): relations recorded in curated interaction databases

HTR3B interacts with ABCB9 (BioGRID) [PMID 33961781]; BSCL2 (BioGRID) [PMID 33961781]; C3orf33 (BioGRID) [PMID 33961781]; CYB5R1 (BioGRID) [PMID 33961781]; DHFR2 (BioGRID) [PMID 33961781]; GLRB (BioGRID) [PMID 33961781]; HTR3A (IntAct) [PMID 16116092, 17392525]; ITPRIP (BioGRID) [PMID 33961781]; LMF2 (BioGRID) [PMID 33961781]; LRRC24 (BioGRID) [PMID 33961781]; NXPE3 (BioGRID) [PMID 33961781]; POMGNT2 (BioGRID) [PMID 33961781]; POMT2 (BioGRID) [PMID 33961781]; PXYLP1 (BioGRID) [PMID 33961781]; RNASE7 (BioGRID) [PMID 33961781]; SCCPDH (BioGRID) [PMID 33961781]; SLC15A4 (BioGRID) [PMID 33961781]; SLC9A1 (BioGRID) [PMID 33961781]; TMEM223 (BioGRID) [PMID 33961781]; UGT3A2 (BioGRID) [PMID 33961781].
HTR3B is in a complex with HTR3A (IntAct) [PMID 14681455, 16116092, 17392525, 24528238].